# retinoid binding

Organism: Homo sapiens
Source: Harmonizome dataset GO Molecular Function Annotations 2025
Set type: molecular function
Association: gene-molecular function associations from curated gene annotations
Measurement: association by literature curation

Interacting selectively and non-covalently with retinoids, any member of a class of isoprenoids that contain or are derived from four prenyl groups linked head-to-tail. Retinoids include retinol and retinal and structurally similar natural derivatives or synthetic compounds, but need not have vitamin A activity. (Gene Ontology, GO_0005501)

Genes (33):
- UGT1A6 (UDP glucuronosyltransferase family 1 member A6)
- UGT1A1 (UDP glucuronosyltransferase family 1 member A1)
- CRABP2 (cellular retinoic acid binding protein 2)
- CYP27C1 (cytochrome P450 family 27 subfamily C member 1)
- RBP1 (retinol binding protein 1)
- CYP26C1 (cytochrome P450 family 26 subfamily C member 1)
- LCN12 (lipocalin 12)
- PTGDS (prostaglandin D2 synthase)
- UGT2B17 (UDP glucuronosyltransferase family 2 member B17)
- CYP2W1 (cytochrome P450 family 2 subfamily W member 1)
- ABCA4 (ATP binding cassette subfamily A member 4)
- RBP4 (retinol binding protein 4)
- UGT1A7 (UDP glucuronosyltransferase family 1 member A7)
- ADH7 (alcohol dehydrogenase 7 (class IV), mu or sigma polypeptide)
- RARA (retinoic acid receptor alpha)
- SERPINA5 (serpin family A member 5)
- UGT2B15 (UDP glucuronosyltransferase family 2 member B15)
- UGT2B4 (UDP glucuronosyltransferase family 2 member B4)
- CRABP1 (cellular retinoic acid binding protein 1)
- ALDH1A2 (aldehyde dehydrogenase 1 family member A2)
- CYP26A1 (cytochrome P450 family 26 subfamily A member 1)
- CYP26B1 (cytochrome P450 family 26 subfamily B member 1)
- RBP5 (retinol binding protein 5)
- NR2F2 (nuclear receptor subfamily 2 group F member 2)
- RIMBP2 (RIMS binding protein 2)
- UGT1A8 (UDP glucuronosyltransferase family 1 member A8)
- UGT1A10 (UDP glucuronosyltransferase family 1 member A10)
- UGT1A4 (UDP glucuronosyltransferase family 1 member A4)
- UGT2B7 (UDP glucuronosyltransferase family 2 member B7)
- RXRA (retinoid X receptor alpha)
- UGT1A3 (UDP glucuronosyltransferase family 1 member A3)
- UGT1A9 (UDP glucuronosyltransferase family 1 member A9)
- RBP3 (retinol binding protein 3)

Link: http://amigo.geneontology.org/amigo/term/GO:0005501
